Gene list: Variola virus hypothetical protein (gene: J9R)
Species: Homo sapiens
Database: Enrichr library Virus-Host PPI P-HIPSTer 2020
Set type: human proteins that interact, or are predicted to interact, with a virus or viral protein
Resource: http://phipster.org/

Genes (398):
TMPRSS11B, BRCA1, TAPBPL, ARHGEF4, SPACA5, HFE, TRBC2, HLA-G, TTR, PRSS1, SRPK2, CSF1, HRAS, ITGB1, CD244, DHH, HDAC1, SMAD3, ITGB5, PRKAA1, UBC, FLT4, PSG5, AMY2B, HLA-E,
FASLG, LSAMP, FLT1, PRNP, UBQLN3, MUSK, VCAM1, KIR3DS1, YWHAH, HMGB1, HLA-DQB2, EGFR, TMIGD1, IGF1R, TRB, VWF, INSR, STAT1, KIR3DL2, CEACAM21, CCL16, AMY1A, IGSF5, LYZL6, RAB10,
CRTAM, SIRPG, FN1, CD300E, APLP2, MYBPHL, SIRPB2, TRGC1, TREM2, SPACA3, IL6ST, RAD23A, MATN1, CDK1, YWHAZ, UBB, CADM2, SLAMF8, CD300LD, APP, THY1, TIE1, CNTN6, MGMT, DSCAML1,
KIR2DS1, F9, BSG, ATM, STMN4, CHEK1, SNED1, CD7, IGSF9, IL2RA, PHKG2, PSG2, SCN4B, SIRPB1, EP300, RAB13, RAP1B, CEACAM1, SIRT1, VSTM2B, RASL12, IQUB, SIRPD, CD274, GPA33,
BAG6, NPM1, TRIB3, CD28, TRA, PDE4D, ULBP2, RHOH, CTLA4, IL40, NRG2, UBQLN2, HMCN2, STAT3, ITGB7, RAB6B, DIRAS3, KRAS, ICAM1, CCL14, CD79A, RAB34, COL6A6, RAET1G, STAT5B,
PGF, STK25, PIK3R1, ESR1, CD8A, VTCN1, SIGLEC15, ITGA10, ITGA1, LMO2, LILRB4, ITGA2, LAIR2, RNASE1, CLMP, PSG8, CCL11, PFAS, KIR2DL2, IGSF9B, GSK3B, NECTIN4, RAB9B, CEACAM4, YWHAG,
FCAMR, MXRA8, NEDD8, SIN3A, ARHGEF11, THPO, ARF6, TMPRSS11D, MATN4, RHOA, SUMO1, NECTIN2, MET, MFAP3L, SRC, SLAMF6, ERBB3, PLAUR, DIAPH1, IGSF1, HGFAC, A8MT79, PRSS3, KIR3DL3, MPZL2,
PILRB, HAPLN1, HLA-B, RPL13, BAG3, TNFRSF1A, ILDR1, ELAVL1, RRAS, RAP1A, IL1B, STAT5A, CDK2, PFDN4, SLAMF9, CTNNB1, KIR2DS5, SLAMF7, IGSF6, TNFRSF10B, CD79B, GZMB, RAET1L, APC, VPREB3,
PTGFRN, FLNC, UBD, PRKCD, RAD23B, VEGFA, ICOSLG, COL12A1, CDC42, SCN3B, CADM3, HHLA2, CA5B, SPAM1, NFASC, MOG, CD3E, RAB26, ICOS, GRB2, HAPLN2, TRDC, TRIM28, ITGA2B, ERBB2,
ITGAL, MPZL1, NECTIN1, KIR3DP1, CD200, ROR2, TNF, B2M, CCL5, VSIG10, HEPACAM, HLA-H, CALR, CD200R1, ITGB4, BTNL10P, MPZ, PDGFRL, PTPRJ, TCAP, RIT2, FLNA, PSMD4, MT-CO2, FLNB,
LILRB2, PSG4, CD1C, CEACAM6, EVL, MSN, ATP1B1, SGK1, Q6P2N6, COL6A5, ALPK2, BLM, VCP, RAB41, ADAMTSL1, HLA-A, OR2V1, CCL8, UQCRFS1P1, KLK3, SUMO2, RAB5A, HLA-F, KLK5, KIR2DL1,
SMN1, UBQLN4, NECTIN3, VSIG1, YWHAQ, SIGLEC6, JAM2, PAN2, ISG15, MPZL3, TTN, TARM1, CEACAM16, PRSS3P2, VWA1, CADM1, VSTM5, OR8H3, ESAM, ADRB2, IZUMO1, LYZL2, RPS27A, CEACAM19, CD8B,
ULBP3, MDM4, SIGLEC1, F3, UNC5A, LILRA3, TP53, RAB38, COCH, PLS3, IHH, CD300C, SCN2B, IGSF11, ARRB2, TLR3, COL6A3, F11R, ERBB4, ITGAD, KIR2DL3, GNB1, VSTM4, LILRB1, WASF1,
SHH, LYZ, RRAS2, KAZALD1, KDR, CD300A, TREML4, EPOR, FCMR, VWA2, HLA-DMA, PTPRB, LY6G6F, NCR1, TARS1, TRGV3, SFN, ALPK3, KIR2DS2, MYBPC2, VARS1, VSIG8, HLA-C, TRBV12-3, KALRN,
CD83, JAM3, LY9, YWHAE, SIRPA, CD40LG, TAP2, VSIG2, BMPR1B, CSNK2A1, TMPRSS11E, YWHAB, TRGC2, RAB5C, IGSF3, CUL4B, LYZL1, VSTM2L, VIT, AMY2A, TREML2, NRAS, COL20A1, ULBP1, IGFN1,
CD4, IGSF8, HAVCR1, ITGA4, SQSTM1, CD200R1L, CD226, BCAM, LYZL4, CD80, RAET1E, BACE2, RAB33A, EZR, A1BG, TIMD4, RALA, NCR2, LILRB5, HSPA4, PSG11, BTN3A2, GNB2
